Organism: Homo sapiens
Source: HGNC gene groups

Members (8):
P2RY1 P2RY11 P2RY12 P2RY13 P2RY14 P2RY2 P2RY4 P2RY6

Gene group: P2Y receptors (P2RY)
Identifier: HGNC group 213
Parent terms: subgroup of Purinergic receptors (P2R); subgroup of Nucleotide like receptors
